# apoptotic chromosome condensation

Organism: Macaca mulatta
Source: Gene Ontology annotations
Aspect: biological process
Evidence codes: IBA biological aspect of ancestor; IEA electronic annotation; ISS sequence or structural similarity

The compaction of chromatin during apoptosis.

Genes annotated directly (4):
- DFFB (DNA fragmentation factor subunit beta): involved in, IEA
- ERN2 (endoplasmic reticulum to nucleus signaling 2): involved in, IEA
- GPER1 (G protein-coupled estrogen receptor 1): involved in, ISS
- TOP2A (DNA topoisomerase II alpha): involved in, IBA; IEA

Identifier: GO:0030263
Synonyms: pyknosis
Parent terms: is a chromosome condensation; part of apoptotic nuclear changes
